Organism: Homo sapiens
Source: Enrichr library GeDiPNet 2023
Set type: genes associated with a disease
Resource: http://gedipnet.bicnirrh.res.in/

Genes (18):
- ABCG5 (ATP binding cassette subfamily G member 5)
- ABCG8 (ATP binding cassette subfamily G member 8)
- APOB (apolipoprotein B)
- BAZ1B (bromodomain adjacent to zinc finger domain 1B)
- CLIP2 (CAP-Gly domain containing linker protein 2)
- ELN (elastin)
- ELN-AS1 (ELN antisense RNA 1)
- FBLN5 (fibulin 5)
- GTF2I (general transcription factor IIi)
- GTF2IRD1 (GTF2I repeat domain containing 1)
- LDLR (low density lipoprotein receptor)
- LDLRAP1 (low density lipoprotein receptor adaptor protein 1)
- LIMK1 (LIM domain kinase 1)
- MLXIPL (MLX interacting protein like)
- PCSK9 (proprotein convertase subtilisin/kexin type 9)
- PTPN11 (protein tyrosine phosphatase non-receptor type 11)
- RFC2 (replication factor C subunit 2)
- TBL2 (transducin beta like 2)

Set: Supravalvar Aortic Stenosis
